Organism: Bos taurus
Source: Gene Ontology annotations
Aspect: molecular function
Evidence codes: IBA biological aspect of ancestor; IEA electronic annotation

Genes annotated directly (5):
- PITPNC1 (phosphatidylinositol transfer protein cytoplasmic 1): enables, IEA
- PRELID1 (PRELI domain containing 1): contributes to, IEA | enables, IBA
- PRELID2 (PRELI domain containing 2): enables, IBA
- PRELID3A (PRELI domain containing 3A): enables, IEA
- PRELID3B (PRELI domain containing 3B): enables, IBA

GO term: phosphatidic acid transfer activity
Removes a phosphatidic acid from a membrane or a monolayer lipid particle, transports it through the aqueous phase while protected in a hydrophobic pocket, and brings it to an acceptor membrane or lipid particle. Phosphatidic acid refers to a glycophospholipids with, in general, a saturated fatty acid bonded to carbon-1, an unsaturated fatty acid bonded to carbon-2, and a phosphate group bonded to carbon-3.
Identifier: GO:1990050
Synonyms: intermembrane PA transfer activity; phosphatidic acid carrier activity
Parent terms: is a phospholipid transfer activity
